# cellular response to hypoxia

Organism: Aspergillus nidulans FGSC A4
Source: Gene Ontology annotations
Aspect: biological process
Evidence codes: IEA electronic annotation

Any process that results in a change in state or activity of a cell (in terms of movement, secretion, enzyme production, gene expression, etc.) as a result of a stimulus indicating lowered oxygen tension. Hypoxia, defined as a decline in O2 levels below normoxic levels of 20.8 - 20.95%, results in metabolic adaptation at both the cellular and organismal level.

Genes annotated directly (1):
- ANIA_07554 (oxidative DNA demethylase): involved in, IEA

Identifier: GO:0071456
Synonyms: cellular response to hypoxic stress; cellular response to lowered oxygen tension
Parent terms: is a response to hypoxia; is a cellular response to stress; is a cellular response to decreased oxygen levels
